Compounds and their targets, DGIdb
Organism: Homo sapiens

MECLIZINE HYDROCHLORIDE: HRH1 (inhibitor; ChEMBL)
METHDILAZINE HYDROCHLORIDE: HRH1 (inhibitor; ChEMBL)
CARBINOXAMINE MALEATE: HRH1 (inhibitor; ChEMBL)
METHAPYRILENE FUMARATE: HRH1 (inhibitor; ChEMBL)
BROMODIPHENHYDRAMINE HYDROCHLORIDE: HRH1 (inhibitor; ChEMBL)
DOXYLAMINE SUCCINATE: HRH1 (inhibitor; ChEMBL)
LEVOCABASTINE HYDROCHLORIDE: HRH1 (inhibitor; ChEMBL)
CYCLIZINE LACTATE: HRH1 (inhibitor; ChEMBL)
VAPITADINE DIHYDROCHLORIDE: HRH1 (inhibitor; ChEMBL)
CHLORPHENOXAMINE: HRH1 (inhibitor; ChEMBL)
DIPHENYLPYRALINE HYDROCHLORIDE: HRH1 (inhibitor; ChEMBL)
TRIMEPRAZINE TARTRATE: HRH1 (inhibitor; ChEMBL); IDH1 (DTC); GFER (DTC)
PYRILAMINE MALEATE: HRH1 (inhibitor; ChEMBL); KCNH2 (DTC)
HYDROXYZINE HYDROCHLORIDE: HRH1 (inhibitor; ChEMBL); KDM4A (DTC)
TRIPELENNAMINE HYDROCHLORIDE: HRH1 (inhibitor; ChEMBL); KDM4E (DTC)
TRIPROLIDINE HYDROCHLORIDE: HRH1 (inhibitor; ChEMBL); NFE2L2 (DTC); KCNH2 (DTC)
DIBENZEPIN: HRH1 (inhibitor; ChEMBL); SLC6A2 (inhibitor; ChEMBL)
ANTAZOLINE PHOSPHATE: HRH1 (inhibitor; ChEMBL); TAAR1 (DTC)
KETOTIFEN FUMARATE: HRH1 (inhibitor; ChEMBL, GuideToPharmacology, TEND, TTD, TdgClinicalTrial); DRD1 (DTC); CYP2D6 (DTC)
DESLORATADINE: HRH1 (inhibitor; ChEMBL, GuideToPharmacology, TEND, TTD, TdgClinicalTrial); PPARD (DTC); CYP3A4 (PharmGKB)
MIZOLASTINE: HRH1 (inhibitor; ChEMBL, GuideToPharmacology, TTD)
LEVOCETIRIZINE: HRH1 (inhibitor; ChEMBL, GuideToPharmacology, TTD, TdgClinicalTrial)
MEQUITAZINE: HRH1 (inhibitor; ChEMBL, TEND, TTD, TdgClinicalTrial)
ALCAFTADINE: HRH1 (inhibitor; ChEMBL, TEND, TTD, TdgClinicalTrial)
BEPOTASTINE BESILATE: HRH1 (inhibitor; ChEMBL, TEND, TTD, TdgClinicalTrial)
METHDILAZINE: HRH1 (inhibitor; ChEMBL, TEND, TTD, TdgClinicalTrial)
OLOPATADINE: HRH1 (inhibitor; ChEMBL, TEND, TTD, TdgClinicalTrial)
DIMENHYDRINATE: HRH1 (inhibitor; ChEMBL, TEND, TTD, TdgClinicalTrial); CYP2D6 (DTC)
DIMETHINDENE: HRH1 (inhibitor; ChEMBL, TTD)
ACRIVASTINE: HRH1 (inhibitor; ChEMBL, TTD)
PHENINDAMINE: HRH1 (inhibitor; ChEMBL, TTD)
DEXCHLORPHENIRAMINE MALEATE: HRH1 (inhibitor; ChEMBL, TTD)
AZELASTINE: HRH1 (inhibitor; DTC, GuideToPharmacology, TEND, TTD, TdgClinicalTrial)
(±)-TRANS-H2-PAT: HRH1 (inhibitor; GuideToPharmacology)
(±)-CIS-H2-PAT: HRH1 (inhibitor; GuideToPharmacology)
BU-E 47: HRH1 (inhibitor; GuideToPharmacology)
(+)-CIS-H2-PAT: HRH1 (inhibitor; GuideToPharmacology)
(-)-TRANS-H2-PAT: HRH1 (inhibitor; GuideToPharmacology)
(S)-CETIRIZINE: HRH1 (inhibitor; GuideToPharmacology)
ABT-239: HRH1 (inhibitor; GuideToPharmacology); HRH2 (inhibitor; GuideToPharmacology); HRH3 (inhibitor; GuideToPharmacology)
